Organism: Homo sapiens
Source: Blood transcription modules (Li and others, 2014)

Genes (10):
- LIF (LIF interleukin 6 family cytokine)
- PRKCA (protein kinase C alpha)
- TNF (tumor necrosis factor)
- PTCH1 (patched 1)
- CRTAM (cytotoxic and regulatory T cell molecule)
- IL23A (interleukin 23 subunit alpha)
- TGFBR3 (transforming growth factor beta receptor 3)
- OSM (oncostatin M)
- PLAU (plasminogen activator, urokinase)
- CAMK4 (calcium/calmodulin dependent protein kinase IV)

Module: TBA (M93)
